# histone H3T45 kinase activity

Organism: Macaca mulatta
Source: Gene Ontology annotations
Aspect: molecular function
Evidence codes: IEA electronic annotation

Catalysis of the reaction: histone H3-threonine (position 45) + ATP = histone H3-phosphothreonine (position 45) + ADP. This reaction is the addition of a phosphate group to the threonine residue at position 45 of histone H3.

Genes annotated directly (1):
- DYRK1A (dual specificity tyrosine phosphorylation regulated kinase 1A): enables, IEA

Identifier: GO:0140857
Synonyms: histone kinase activity (H3-T45 specific); histone threonine kinase activity (H3-T45 specific); histone-threonine kinase activity (H3-T45 specific)
Parent terms: is a protein serine/threonine kinase activity; is a histone H3 kinase activity
